Disease: congenital disorder of glycosylation In
Species: Rattus norvegicus
Database: Alliance of Genome Resources disease annotations
Description: A congenital disorder of glycosylation I that is characterized by poorly coordinated suck resulting in difficulty feeding and failure to thrive, myoclonic jerks with hypotonia and brisk reflexes progressing to a seizure disorder, roving eyes, developmental delay, poor to absent visual contact, and sensorineural hearing loss and has material basis in homozygous or compound heterozygous mutation in the RFT1 gene on chromosome 3p21.
Identifier: DOID:0080566
Synonyms: CDG1N; CDG In; CDGIn; congenital disorder of glycosylation 1n; congenital disorder of glycosylation, type 1N; congenital disorder of glycosylation, type In
Parent terms: is a congenital disorder of glycosylation type I; is a autosomal recessive disease
Evidence codes: IEA electronic annotation

Associated genes (1):
- Rft1 (RFT1 glycolipid translocator homolog): implicated via orthology, IEA based on RFT1 (Hsa)
